Organism: Mus musculus (genes given as human orthologs)
Source: Harmonizome dataset MPO Gene-Phenotype Associations
Set type: phenotype
Association: gene-phenotype associations from phenotyping studies of knockout mice
Measurement: association by various assays depending on phenotype

Genes (237):
ABCA1, ACOX1, ACSL4, ACVR2A, ADAMTS1, ADRM1, AFP, AHR, AKT2, AMBP, AMH, ANTXR1, APC, ARID5B, ASPM, ATM, ATR, BAX, BCL2, BCL2L1, BECN1, BMP15, BMP5, BMPR1B, BRCA1,
BRCA2, CACNA2D2, CACNB4, CAMK4, CASP2, CASP3, CAV1, CBS, CBX2, CCDC169-SOHLH2, CCNB1IP1, CCND2, CCS, CDK2, CDK4, CDK6, CDKN1B, CDKN1C, CEBPB, CFTR, CGA, CHST8, CLPP, CPEB1, CRTC1,
CSF1, CSF2, CYP11B2, CYP19A1, CYP27B1, DAZ2, DAZAP1, DDR2, DDX20, DLG1, DMC1, DMRTA1, DND1, DRD2, EBF2, EGR1, EMX2, ESR1, ESR2, EWSR1, EXO1, FADS2, FANCA, FANCC, FANCD2,
FANCG, FANCL, FANCM, FIGLA, FOS, FOXC1, FOXL2, FOXN1, FOXO3, FSHB, FSHR, FST, FZD1, FZD4, GADD45G, GALP, GDF9, GDNF, GGT1, GHR, GJA1, GJA4, GLI3, GNPAT, GNRH1,
GNRHR, GPR149, HELQ, HERC2, HFM1, HMGA2, HPGD, HSF2, IMMP2L, INHA, INHBA, IRS2, KISS1, KISS1R, KIT, KITLG, KL, KPNA1, KRAS, LATS1, LEP, LEPR, LFNG, LHB, LHCGR,
LHX1, LHX9, LIN28A, LIPC, MAD2L2, MAGEL2, MARK2, MCM8, MCM9, MCPH1, MEI4, MEIOB, MEN1, MIDN, MKS1, MLH1, MOS, MSH4, MSH5, MST1R, NANOS3, NBN, NHLH2, NOBOX, NOS1,
NOS3, NPC1, NPR2, NR0B1, NR1H3, NR2F2, NR5A1, NTRK2, NUPR1, OSR1, OTX1, PABPC1L, PCSK6, PCYT1B, PDCD4, PGR, PIK3CA, PIN1, POSTN, PRDM9, PRLR, PROKR2, PROP1, PSEN1, PSMC3IP,
PTGER2, PTGS1, PTGS2, PTH2, PTPN6, PTX3, RAD21L1, RAD51C, RANBP9, REC8, RET, RSPO1, RSPO2, SAFB, SELENBP1, SGPL1, SH2B1, SIRT1, SLX4, SMC1B, SMPD3, SOD1, SOX3, SPATA22, SPO11,
SRY, STAR, STRA8, SUN1, SYCE1, SYCE2, SYCE3, SYCP1, TAF4B, TBPL2, TCF21, TERB1, TET1, TEX12, TIAL1, TIPARP, TMPRSS6, TNFAIP6, TOM1L2, TP53, TP63, TP73, TRIP13, UBB, UBE3A,
VDR, VGF, WNT4, WT1, WWOX, YBX2, ZC3HC1, ZFX, ZGLP1, ZP1, ZP2, ZP3

Gene set: abnormal ovary morphology
any structural anomaly of the female reproductive gland containing the germ cells (Mammalian Phenotype Ontology, MP_0001126)
Link: http://www.informatics.jax.org/searches/Phat.cgi?id=MP:0001126
